Organism: Mus musculus
Source: Gene Ontology annotations
Aspect: molecular function
Evidence codes: ISO sequence orthology

Genes annotated directly: enables, ISO (14):
- Cyp2b10 (cytochrome P450, family 2, subfamily b, polypeptide 10)
- Cyp2b13 (cytochrome P450, family 2, subfamily b, polypeptide 13)
- Cyp2b19 (cytochrome P450, family 2, subfamily b, polypeptide 19)
- Cyp2b23 (cytochrome P450, family 2, subfamily b, polypeptide 23)
- Cyp2b9 (cytochrome P450, family 2, subfamily b, polypeptide 9)
- Cyp2d10 (cytochrome P450, family 2, subfamily d, polypeptide 10)
- Cyp2d11 (cytochrome P450, family 2, subfamily d, polypeptide 11)
- Cyp2d12 (cytochrome P450, family 2, subfamily d, polypeptide 12)
- Cyp2d22 (cytochrome P450, family 2, subfamily d, polypeptide 22)
- Cyp2d26 (cytochrome P450, family 2, subfamily d, polypeptide 26)
- Cyp2d34 (cytochrome P450, family 2, subfamily d, polypeptide 34)
- Cyp2d40 (cytochrome P450, family 2, subfamily d, polypeptide 40)
- Cyp2d9 (cytochrome P450, family 2, subfamily d, polypeptide 9)
- Cyp3a13 (cytochrome P450, family 3, subfamily a, polypeptide 13)

GO term: anandamide 11,12 epoxidase activity
Catalysis of the reaction: N-(5Z,8Z,11Z,14Z-eicosatetraenoyl)-ethanolamine + O2 + reduced [NADPH--hemoprotein reductase] = H+ + H2O + N-(11,12-epoxy-5Z,8Z,14Z-eicosatrienoyl)-ethanolamine + oxidized [NADPH--hemoprotein reductase].
Identifier: GO:0062188
Parent terms: is a anandamide epoxidase activity
